lateral ganglion
Caenorhabditis elegans, WormBase anatomy annotations

The left and right lateral ganglia lie beside the nerve ring in the head. They each contain about (30) neuron cell bodies and send their neuronal processes into the ring at its posterior margin either laterally or ventrally via the amphid commissures and ventral ganglion, but form no local neuropil separate from the nerve ring. The lateral ganglia are in close contact with the lateral hypodermal cords.

Identifier: WBbt:0005105
Parent terms: is a head ganglion
Child terms with annotated genes: lateral ganglion right (5088); lateral ganglion left (5092)
Further genes annotated only to more specific terms: 6091

Genes expressed here (35):
- pkc-1 (Protein kinase C;Protein kinase C-like 1B): WBPaper00001919
- kin-29 (Serine/threonine-protein kinase kin-29): WBPaper00005098
- srr-10 (Serpentine Receptor, class R): partial, WBPaper00050558
- angl-1 (Endonuclease/exonuclease/phosphatase domain-containing protein): WBPaper00050558
- arrd-15 (Arrestin C-terminal-like domain-containing protein;Arrestin domain-containing protein 15): partial, WBPaper00002318
- C54D10.5 (G-protein coupled receptors family 1 profile domain-containing protein): partial, WBPaper00050558
- nhr-66 (Nuclear hormone receptor family member nhr-66): WBPaper00003754
- cle-1 (Collagen alpha-1(XVIII) chain;Endostatin domain-containing protein;Fibronectin type-III domain-containing protein): partial, WBPaper00004615
- ceh-32 (Homeobox protein ceh-32): partial, WBPaper00004825
- rsbp-1 (Abi_C domain-containing protein): WBPaper00035489
- nlp-10 (Neuropeptide-Like Protein): partial, WBPaper00004975
- qui-1 (Protein qui-1): WBPaper00006481
- pes-7 (Calponin-homology (CH) domain-containing protein): WBPaper00001752
- daf-14 (Smad-related protein daf-14): WBPaper00003883
- nhr-50 (Nuclear receptor domain-containing protein): WBPaper00003754
- gpa-2 (Guanine nucleotide-binding protein alpha-2 subunit): partial, WBPaper00024365
- efn-4 (Ephrin-4): partial, WBPaper00005631
- skn-1 (BZIP domain-containing protein;Protein skinhead-1): WBPaper00051176
- unc-63 (Acetylcholine receptor subunit alpha-type unc-63): partial, WBPaper00024530
- ZK643.5 (uncharacterized protein): WBPaper00002318
- nlp-16 (Histidine-rich glycoprotein-like): partial, WBPaper00004975
- lin-10 (Protein lin-10): WBPaper00003566
- daf-4 (Cell surface receptor daf-4;Serine/threonine-protein kinase receptor;receptor protein serine/threonine kinase): WBPaper00004282
- dyf-5 (Serine/threonine-protein kinase dyf-5): partial, WBPaper00029264
- dyn-1 (Dynamin): WBPaper00045350
- daf-1 (Cell surface receptor daf-1): partial, WBPaper00004282
- nlp-1 (Neuropeptide-like protein 1): WBPaper00003915
- nefr-1 (Protein kinase domain-containing protein): WBPaper00058719
- rig-1 (neuRonal IGCAM): partial
- mfb-1 (F-box domain-containing protein): WBPaper00024548
- tba-1 (Tubulin alpha chain): WBPaper00002176
- nhr-84 (Nuclear Hormone Receptor family): WBPaper00003754
- srr-7 (Gustatory receptor): partial, WBPaper00053510
- acc-1 (Acetylcholine-gated chloride channel subunit acc-1;Ligand-gated ion channel 50): partial, WBPaper00049020
- nhx-5 (Sodium/hydrogen exchanger): WBPaper00005421
